Transcription factor: DEDD (death effector domain containing)
Species: Homo sapiens
Database: TFLink, small- and large-scale evidence

Targets (2):
FADD, CFLAR
